# sodium ion import across plasma membrane (GO:0098719)

Organism: Rattus norvegicus
Source: miEAA, GO Annotations indirect mature

microRNAs (2):
rno-miR-1-3p, rno-miR-133a-3p
